# Left ventricular dilatation

Organism: Homo sapiens
Source: Enrichr library DisGeNET
Set type: genes associated with a disease
Resource: https://www.disgenet.org

Genes (9):
ACE, AGT, ATG5, CSF3, CYP11B2, HGF, NCAM1, SDC4, TLR2
